# CD8 T cells, Breast

Organism: Homo sapiens
Source: singleCellBase
Tissue: Breast

Markers, PMID 29942092 (8):
CCL3, CCL4, GZMB, HAVCR2, KLRC1, LAG3, PRF1, VCAM1

Markers, PMID 29942092 (7):
TUBB, H2AZ1, HMGB2, CC2, CKS1B, TUBA1B, STMN1

Markers, PMID 29942092 (7):
CD8B, FCRL6, GZMK, GZMM, KLRG1, LYAR, TXNIP

Markers, PMID 29942092 (8):
CTSW, ZNF683, TRGC2, IFITM3, NUCB2, XCL2, XCL1, NCR3

Markers, PMID 32790115 (1):
- CD8A (CD8 subunit alpha)

Markers, PMID 32790115 (2):
GZMH CD8A

Subtypes: CD8 TRM; CD8 TRM mitotic; CD8 TEM; CD8 gammadelta; CD8 T Cell
Papers: Single-cell profiling of breast cancer T cells reveals a tissue-resident memory subset associated with improved prognosis | Stromal cell diversity associated with immune evasion in Human triple-negative breast cancer
